GO term: septin collar
Species: Homo sapiens
Database: Gene Ontology annotations
Description: A tubular, hourglass-shaped structure composed of highly ordered arrays of septin filaments; in budding yeast cells, the septin collar forms from the initial septin ring by expanding into the daughter cell.
Identifier: GO:0032173
Synonyms: septin hourglass
Parent terms: is a septin cytoskeleton; part of cytoskeleton
Aspect: cellular component
Evidence codes: IEA electronic annotation

Genes annotated directly (1):
- SEPTIN6 (septin 6): located in, IEA
